Organism: Candida albicans SC5314
Source: Gene Ontology annotations
Aspect: biological process
Evidence codes: IBA biological aspect of ancestor; IMP mutant phenotype; ISO sequence orthology

Genes annotated directly (1):
- DUR3 (Dur3p): acts upstream of or within, IMP PMID:20884691; ISO PMID:20884691 | involved in, IBA

Further genes annotated to more specific terms (4):
- DUR35 (Dur35p)
- DUR4 (Dur4p)
- DUR7 (Dur7p)
- DUR32 (Dur32p)

GO term: urea transport
The directed movement of urea into, out of or within the cell. Urea is the water-soluble compound H2N-CO-NH2.
Identifier: GO:0015840
Parent terms: is a one-carbon compound transport; is a nitrogen compound transport
Child terms with annotated genes: urea transmembrane transport (5)
